# ovarian dysgenesis 7

Organism: Xenopus tropicalis
Source: Alliance of Genome Resources disease annotations
Evidence codes: IEA electronic annotation

A 46 XX gonadal dysgenesis that has material basis in homozygous mutation in the MRPS22 gene on chromosome 3q23.

Associated genes (1):
- mrps22 (mitochondrial ribosomal protein S22): implicated via orthology, IEA based on MRPS22 (Hsa)

Identifier: DOID:0080499
Synonyms: ODG7
Parent terms: is a autosomal recessive disease; is a 46 XX gonadal dysgenesis
